Gene list: MP_ABNORMAL_SNOUT_MORPHOLOGY
Species: Mus musculus
Database: MSigDB 2026.2.Mm, Mammalian Phenotype Ontology
Description: any structural anomaly of the anterior facial part of the face or muzzle containing the oral and nasal regions
Exact source: MP:0000443

Members (261):
Pthlh, Nxn, Arl2bp, Slc25a21, Marchf6, St14, Rnf168, Arsb, Prkar1a, Col11a2, Alx1, Gmds, Pth1r, Gpc4, Sh3pxd2b, Cdk17, Rai1, Pes1, Dsc1, Egfr, Satb2, Kdm6a, Mks1, Ccdc14, Hcfc1,
Hipk2, Nipbl, Nog, E330023G01Rik, Fbln5, Cdk13, Lpar1, Fgfrl1, Hic1, Agap1, Vps25, Aff3, Actn4, Schip1, Enpp1, Lef1, Alx4, Ror2, Tbc1d32, Ids, Lrig3, Wnt5a, Adamtsl2, Mef2b, Hsp90aa1,
Bcorl1, Col11a1, Sfpq, Arl6, Dnah5, Gpc6, Prrx1, Dnmt3b, Sox9, Rere, Eps8l2, Apaf1, Ddr2, Irx3, Adamts2, Hoxa2, Pfas, Xylt1, Mplkip, Tnfrsf11a, Pax7, Plxnd1, Rreb1, Bcl3, Lmna,
Os9, Gja1, Qsox1, Apex2, Dsg3, Spry2, Lrrk1, Ppia, Nsd3, Trpm6, Irf6, E2f4, Cdh11, Six2, Baz1b, Arid5b, Fgf9, Fer, Micu1, Tfap2a, Robo1, Npr2, Otx2, Tmco1, Dlg1,
Sox14, Nosip, Raf1, Jag1, Vps54, Ednra, Mdga2, Gusb, Nisch, Tubb2b, Cilk1, Twist2, Idua, Cyb561, Prickle1, Mir140, Ctdsp1, Ostm1, Gldc, Zfp366, P3h2, Fgf6, Rhobtb3, Tmem107, Duoxa2,
Erf, Ahdc1, Inppl1, Slc35d1, Nsun2, Frem1, Abcc6, Opa3, Itgb1bp1, Col2a1, Cbs, Pds5b, Mmp14, Usp1, Trpv4, Sfr1, Plag1, Bcl11b, Hyal2, Sfn, Trabd2b, Dlx6, Gtf2i, Bpnt2, Ropn1l,
Setd5, Med13l, Ift172, Hapln1, Hesx1, Hbs1l, Ryk, Megf8, Frem2, Daam2, Vdr, Igf2bp1, Vax1, Wwp2, Ctnnb1, Sirt1, Rit1, Acan, Foxc1, Lztr1, Cdk2ap1, Rpl38, Klhdc2, Bcl2, Dnai1,
Memo1, Ddx10, Kdf1, Ifitm1, Gtf2ird1, Tiparp, Kmt2d, Zc3hc1, Nek1, Tbx15, Miga2, E2f3, Vangl2, Thoc2, Smoc1, Msx1, Dvl3, Gt(ROSA)26Sor, Trip11, Lrp2, Mmp2, Gas1, Fos, Adamts6, Pibf1,
Nt5e, Prkra, Hspg2, H13, Tmem161b, Fes, Fgfr2, Cask, Chuk, Pdgfrb, Tgif1, Ihh, Kmt2a, Ptk7, Spred1, Slc7a7, Dhx35, Ltbp1, Sh3pxd2a, F7, Klhl17, Sorl1, Kras, Pax6, Exoc3l2,
Evc2, Ing5, 2510009E07Rik, Mia3, Pbx1, Dyrk2, Gnptab, Nubp2, Rab3gap2, Kcnq3, Csf1, Wiz, Bmp5, Alkbh1, Dlx5, Xrcc5, Prdm16, Slc38a4, Dock1, Asph, Crebbp, Hnrnph2, Trps1, Hras, Fam91a1,
Gas2l2, Gatad2b, Fgfr1, Chd7, Ift27, Fbxo11, Appbp2, Ptpn11, Fgfr3, Ltbp3, Nabp2
